Organism: Homo sapiens
Source: Harmonizome dataset DisGeNET Gene-Disease Associations
Set type: disease
Association: gene-disease associations curated from genetic association studies
Measurement: genetic association by data aggregation from genome-wide association and other genetic association studies

Genes (114):
BCHE, PRKAG2, ITM2B, IL10, HSPA14, WDR1, ATXN3, HSPA4, SDC3, ARL6IP1, SCN4A, XK, LYZL4, C4BPA, DAB2IP, PHF6, ABI2, TGFB3, MFGE8, FUS, NLRP1, HGD, RYR2, CYLD, SNCA,
AGT, HMGB1, ALB, PCNA, IL1B, SNCB, HTT, GJA5, IGFALS, KCNH2, BIRC3, PCSK1N, IAPP, NGFR, CSTB, MMP13, CRYGD, SYCP3, ZGLP1, C4BPB, SAA1, MAGI2, TTR, IGF1, RESP18,
PDCD6IP, CA2, SOD1, APP, LOC102723971, LYZ, S100A8, CST3, SCGN, NPY, CPB1, GATA6, CHUK, VEGFA, CTSK, CALCA, KCNQ1, HSPD1, HIF1A, LECT2, FMOD, PMEL, EHMT1, GCG, ROS1,
ACTRT1, SCN5A, TRPV6, CRYBB2, OXA1L, ACHE, KCNE1, BAX, SNCG, CRIPTO3, AFM, PTPRN, GLP1R, TRPV1, MAPT, CD248, MLC1, TNMD, CALR, SOX9, SDS, SUCLA2, MMP10, SRSF2, MMP9,
STS, PYCARD, ARSA, IL1A, TIA1, PAEP, DYSF, TARDBP, CD44, PRNP, HSPA5, GJA1, HSP90B1, TNF

Set: Fibrillation
asynchronous contraction or quivering of individual cardiac muscle fibers (Mammalian Phenotype Ontology, MP_0006109)
Link: https://www.disgenet.org/browser/0/1/0/C0232197
